Relations of Homo sapiens DCAF4 in curated interaction databases, through Pathway Commons

DCAF4 interacts with ACACA (BioGRID) [PMID 37689310]; ACACB (BioGRID) [PMID 37689310]; AIP (BioGRID) [PMID 37689310]; AKAP8 (BioGRID) [PMID 37689310]; AMACR (BioGRID) [PMID 30945288]; AP5M1 (IntAct/BioGRID) [PMID 26186194, 28514442, 33961781]; APC (BioGRID) [PMID 37689310]; APOBEC3F (BioGRID) [PMID 37689310]; ARHGAP32 (BioGRID) [PMID 37689310]; ARHGEF40 (BioGRID) [PMID 37689310]; ARMCX3 (BioGRID) [PMID 37689310]; ASCC3 (BioGRID) [PMID 37689310]; ASH1L (BioGRID) [PMID 30945288]; ASH2L (BioGRID) [PMID 30945288]; ATAD5 (BioGRID) [PMID 30945288]; ATG2A (BioGRID) [PMID 30945288]; ATP5F1A (BioGRID) [PMID 37689310]; ATXN1 (IntAct) [PMID 32814053]; BACH1 (BioGRID) [PMID 31257023]; BAZ2A (BioGRID) [PMID 37689310]; BAZ2B (BioGRID) [PMID 37689310]; BEND3 (BioGRID) [PMID 37689310]; BYSL (BioGRID) [PMID 37689310]; C9orf40 (BioGRID) [PMID 37689310]; CAPZA2 (BioGRID) [PMID 30945288].
DCAF4 interacts with CAPZB (BioGRID) [PMID 30945288]; CAVIN1 (BioGRID) [PMID 37689310]; CCDC124 (BioGRID) [PMID 37689310]; CCDC9 (BioGRID) [PMID 37689310]; CCDC9B (BioGRID) [PMID 37689310]; CCSER2 (BioGRID) [PMID 37689310]; CCT2 (IntAct/BioGRID) [PMID 28514442, 33961781, 37689310]; CCT3 (IntAct/BioGRID) [PMID 28514442, 33961781, 37689310]; CCT4 (BioGRID) [PMID 37689310]; CCT5 (BioGRID) [PMID 33961781, 37689310]; CCT6A (BioGRID) [PMID 37689310]; CCT7 (BioGRID) [PMID 37689310]; CCT8 (BioGRID) [PMID 37689310]; CDC25A (BioGRID) [PMID 30945288]; CDCP1 (BioGRID) [PMID 30945288]; CDH1 (BioGRID) [PMID 30945288]; CDH23 (BioGRID) [PMID 30945288]; CDKN1B (BioGRID) [PMID 30945288]; CEBPZ (BioGRID) [PMID 37689310]; CELF1 (BioGRID) [PMID 37689310]; CENPC (BioGRID) [PMID 37689310]; CENPT (BioGRID) [PMID 37689310]; CEP128 (BioGRID) [PMID 37689310]; CEP350 (BioGRID) [PMID 37689310]; CEP85 (BioGRID) [PMID 37689310].
DCAF4 interacts with CHD1 (BioGRID) [PMID 37689310]; CHD6 (BioGRID) [PMID 37689310]; CLK2 (BioGRID) [PMID 30945288]; CLUH (IntAct/BioGRID) [PMID 28514442, 33961781]; CNOT1 (BioGRID) [PMID 37689310]; COPS2 (IntAct/BioGRID) [PMID 26186194, 28514442, 33961781]; COPS3 (IntAct/BioGRID) [PMID 26186194, 28514442, 33961781]; COPS4 (IntAct/BioGRID) [PMID 28514442, 33961781]; COPS5 (IntAct/BioGRID) [PMID 19615732, 21145461, 28514442, 33961781, 37689310]; COPS6 (IntAct/BioGRID) [PMID 19615732, 21145461, 26186194, 28514442, 33961781]; COPS7A (IntAct/BioGRID) [PMID 26496610, 33961781, 37689310]; COPS7B (IntAct/BioGRID) [PMID 28514442, 33961781]; COPS8 (IntAct/BioGRID) [PMID 28514442, 33961781]; CPEB4 (BioGRID) [PMID 37689310]; CSTPP1 (BioGRID) [PMID 37689310]; CTNNB1 (BioGRID) [PMID 30945288]; CTSD (BioGRID) [PMID 30945288]; CTU1 (BioGRID) [PMID 33961781]; CUL4A (IntAct/BioGRID) [PMID 16949367, 16964240, 21145461, 28514442, 30945288, 31973889 and 3 more]; CUL4B (IntAct/BioGRID) [PMID 16949367, 21145461, 26496610, 28446751, 28514442, 30945288 and 3 more]; DCAF13 (BioGRID) [PMID 37689310]; DCAF15 (BioGRID) [PMID 31452512]; DCAF16 (BioGRID) [PMID 30945288]; DCAF5 (BioGRID) [PMID 30945288]; DDA1 (BioGRID) [PMID 33961781].
DCAF4 interacts with DDB1 (IntAct/DIP/BioGRID) [PMID 16949367, 16964240, 19966799, 28514442, 30945288, 33961781 and 1 more]; DDX17 (BioGRID) [PMID 37689310]; DDX18 (BioGRID) [PMID 37689310]; DDX20 (BioGRID) [PMID 37689310]; DDX43 (BioGRID) [PMID 37689310]; DDX5 (BioGRID) [PMID 37689310]; DDX60L (BioGRID) [PMID 37689310]; DHCR7 (BioGRID) [PMID 37689310]; DHRS2 (BioGRID) [PMID 37689310]; DHX30 (BioGRID) [PMID 37689310]; DHX36 (BioGRID) [PMID 37689310]; DHX57 (BioGRID) [PMID 37689310]; DKC1 (IntAct/BioGRID) [PMID 26186194, 28514442, 33961781, 37689310]; DMXL1 (BioGRID) [PMID 37689310]; DNAJA2 (BioGRID) [PMID 33961781]; DNAJB6 (BioGRID) [PMID 37689310]; DOCK7 (BioGRID) [PMID 30945288]; DSG1 (BioGRID) [PMID 37689310]; DVL1 (BioGRID) [PMID 30945288, 37689310]; DYRK1B (BioGRID) [PMID 30945288]; E2F1 (BioGRID) [PMID 30945288]; EBNA1BP2 (BioGRID) [PMID 37689310]; EIF3D (BioGRID) [PMID 37689310]; EIF4ENIF1 (BioGRID) [PMID 37689310]; ELAVL1 (BioGRID) [PMID 37689310].
DCAF4 interacts with EP300 (BioGRID) [PMID 30945288]; EWSR1 (BioGRID) [PMID 37689310]; FAM120A (BioGRID) [PMID 37689310]; FAM120C (BioGRID) [PMID 37689310]; FAM193A (BioGRID) [PMID 37689310]; FBXW5 (BioGRID) [PMID 30945288]; FDFT1 (BioGRID) [PMID 30945288]; FGFR2 (BioGRID) [PMID 30945288]; FKBP4 (BioGRID) [PMID 37689310]; FLNA (BioGRID) [PMID 37689310]; FSCN1 (BioGRID) [PMID 37689310]; FTL (BioGRID) [PMID 33961781]; FUBP3 (BioGRID) [PMID 37689310]; GAPDH (BioGRID) [PMID 37689310]; GLMN (IntAct/BioGRID) [PMID 28514442, 33961781, 37689310]; GNL2 (BioGRID) [PMID 37689310]; GNL3 (BioGRID) [PMID 37689310]; GOLGB1 (BioGRID) [PMID 30945288]; GPATCH1 (BioGRID) [PMID 37689310]; GPS1 (IntAct/BioGRID) [PMID 28514442, 33961781]; GRSF1 (BioGRID) [PMID 37689310]; GTPBP4 (BioGRID) [PMID 37689310]; H1-0 (BioGRID) [PMID 37689310]; H1-1 (BioGRID) [PMID 37689310]; H1-2 (IntAct/BioGRID) [PMID 30021884].
DCAF4 interacts with HACD3 (BioGRID) [PMID 37689310]; HELZ (BioGRID) [PMID 37689310]; HELZ2 (BioGRID) [PMID 37689310]; HIPK2 (BioGRID) [PMID 30945288]; HMGB1 (BioGRID) [PMID 30945288]; HNRNPDL (BioGRID) [PMID 37689310]; HNRNPH1 (BioGRID) [PMID 37689310]; HNRNPH3 (BioGRID) [PMID 37689310]; HSD17B10 (BioGRID) [PMID 37689310]; HSP90AB1 (BioGRID) [PMID 37689310]; HSP90AB4P (BioGRID) [PMID 37689310]; HSP90B1 (BioGRID) [PMID 37689310]; HSPD1 (IntAct/BioGRID) [PMID 28514442, 33961781]; HYCC2 (BioGRID) [PMID 30945288]; IBTK (BioGRID) [PMID 37689310]; ID2 (BioGRID) [PMID 30945288]; IFNG (BioGRID) [PMID 30945288]; IGF2BP1 (BioGRID) [PMID 37689310]; IGF2BP2 (BioGRID) [PMID 37689310]; IGLL5 (BioGRID) [PMID 30945288]; IMPDH1 (IntAct/BioGRID) [PMID 28514442, 33961781]; IPO5 (BioGRID) [PMID 37689310]; IPO7 (BioGRID) [PMID 37689310]; IPO8 (BioGRID) [PMID 37689310]; IPO9 (BioGRID) [PMID 37689310].
DCAF4 interacts with KEAP1 (BioGRID) [PMID 37689310]; KHNYN (BioGRID) [PMID 37689310]; KIF21A (BioGRID) [PMID 30945288]; KIFBP (BioGRID) [PMID 37689310]; KIRREL1 (BioGRID) [PMID 37689310]; KNL1 (BioGRID) [PMID 37689310]; KPNA3 (BioGRID) [PMID 37689310]; KRI1 (BioGRID) [PMID 37689310]; KRT7 (BioGRID) [PMID 30945288]; LAP3 (BioGRID) [PMID 30945288]; LARP1B (BioGRID) [PMID 37689310]; LGALS1 (BioGRID) [PMID 37689310]; LLPH (BioGRID) [PMID 33961781]; LONP1 (IntAct/BioGRID) [PMID 28514442, 33961781]; LPIN1 (BioGRID) [PMID 37689310]; LPIN2 (BioGRID) [PMID 37689310]; LPIN3 (BioGRID) [PMID 37689310]; LRRTM2 (BioGRID) [PMID 30945288]; LSM14A (BioGRID) [PMID 37689310]; LTV1 (BioGRID) [PMID 37689310]; LUC7L3 (BioGRID) [PMID 37689310]; LZTS1 (BioGRID) [PMID 30945288]; MAGEB2 (BioGRID) [PMID 37689310]; MAGED1 (BioGRID) [PMID 37689310]; MARF1 (BioGRID) [PMID 37689310].
DCAF4 interacts with MARS1 (BioGRID) [PMID 37689310]; MBNL1 (BioGRID) [PMID 37689310]; MBNL2 (BioGRID) [PMID 37689310]; MCCC2 (BioGRID) [PMID 37689310]; MCOLN3 (BioGRID) [PMID 30945288]; MED15 (BioGRID) [PMID 30945288]; MEX3A (BioGRID) [PMID 37689310]; MEX3D (BioGRID) [PMID 37689310]; MIPOL1 (BioGRID) [PMID 37689310]; MKRN2 (BioGRID) [PMID 37689310]; MOV10 (BioGRID) [PMID 37689310]; MPHOSPH10 (BioGRID) [PMID 37689310]; MSRB3 (BioGRID) [PMID 37689310]; MUS81 (BioGRID) [PMID 30945288]; N4BP2 (BioGRID) [PMID 37689310]; NBAS (BioGRID) [PMID 37689310]; NCOR2 (BioGRID) [PMID 37689310]; NEIL2 (BioGRID) [PMID 30945288]; NEPRO (BioGRID) [PMID 37689310]; NEUROG3 (IntAct/BioGRID) [PMID 28514442, 33961781]; NKRF (BioGRID) [PMID 37689310]; NOB1 (BioGRID) [PMID 37689310]; NOL10 (BioGRID) [PMID 37689310]; NOP10 (BioGRID) [PMID 33961781]; NOP58 (BioGRID) [PMID 37689310].
DCAF4 interacts with NPM1 (BioGRID) [PMID 37689310]; NR2F6 (BioGRID) [PMID 33961781]; NUDC (IntAct) [PMID 25036637]; NUDCD2 (BioGRID) [PMID 37689310]; NYNRIN (BioGRID) [PMID 37689310]; OPTN (BioGRID) [PMID 32014991]; OTUD4 (BioGRID) [PMID 37689310]; PADI1 (BioGRID) [PMID 30945288]; PARP12 (BioGRID) [PMID 37689310]; PARP14 (BioGRID) [PMID 37689310]; PATL1 (BioGRID) [PMID 37689310]; PC (BioGRID) [PMID 37689310]; PCCA (BioGRID) [PMID 37689310]; PCCB (BioGRID) [PMID 37689310]; PDCD11 (BioGRID) [PMID 37689310]; PDIA3 (BioGRID) [PMID 37689310]; PDIA6 (BioGRID) [PMID 37689310]; PFDN1 (BioGRID) [PMID 33961781]; PFDN2 (IntAct/BioGRID) [PMID 28514442, 33961781]; PFDN5 (BioGRID) [PMID 33961781, 37689310]; PFDN6 (BioGRID) [PMID 37689310]; PHB2 (BioGRID) [PMID 37689310]; PHLDB2 (BioGRID) [PMID 37689310]; PIM1 (IntAct/BioGRID) [PMID 26186194, 28514442, 33961781]; PIPSL (BioGRID) [PMID 33961781].
DCAF4 interacts with PJVK (BioGRID) [PMID 30945288]; PKP2 (BioGRID) [PMID 37689310]; POLA1 (BioGRID) [PMID 30945288]; POLH (BioGRID) [PMID 37689310]; POLR2F (IntAct/BioGRID) [PMID 26496610, 33961781]; PPP2R2A (BioGRID) [PMID 37689310]; PPP4R1 (BioGRID) [PMID 37689310]; PRKRA (BioGRID) [PMID 37689310]; PRRC2B (BioGRID) [PMID 37689310]; PTBP3 (BioGRID) [PMID 37689310]; PURG (BioGRID) [PMID 33961781]; QKI (BioGRID) [PMID 37689310]; R3HDM1 (BioGRID) [PMID 37689310]; R3HDM2 (BioGRID) [PMID 37689310]; RAB10 (BioGRID) [PMID 37689310]; RACK1 (BioGRID) [PMID 30945288, 37689310]; RALY (BioGRID) [PMID 37689310]; RARA (BioGRID) [PMID 37689310]; RAVER1 (BioGRID) [PMID 37689310]; RBBP5 (BioGRID) [PMID 30945288]; RBBP6 (BioGRID) [PMID 37689310]; RBBP7 (BioGRID) [PMID 37689310]; RBFOX2 (BioGRID) [PMID 37689310]; RBM11 (BioGRID) [PMID 37689310]; RBM12B (BioGRID) [PMID 37689310].
DCAF4 interacts with RBM14 (BioGRID) [PMID 37689310]; RBMS1 (BioGRID) [PMID 37689310]; RBMS2 (BioGRID) [PMID 37689310]; RC3H1 (BioGRID) [PMID 37689310]; RC3H2 (BioGRID) [PMID 37689310]; RCC2 (BioGRID) [PMID 37689310]; RPL11 (BioGRID) [PMID 37689310]; RPL13A (BioGRID) [PMID 37689310]; RPL18 (BioGRID) [PMID 37689310]; RPL23 (BioGRID) [PMID 37689310]; RPL26 (BioGRID) [PMID 37689310]; RPL3 (BioGRID) [PMID 37689310]; RPL5 (BioGRID) [PMID 37689310]; RPL7A (BioGRID) [PMID 37689310]; RPS27 (BioGRID) [PMID 37689310]; RPS3 (BioGRID) [PMID 37689310]; RRS1 (BioGRID) [PMID 37689310]; RSL1D1 (BioGRID) [PMID 37689310]; S100A8 (BioGRID) [PMID 30945288]; S100B (BioGRID) [PMID 30945288]; SAMD4A (BioGRID) [PMID 37689310]; SAMD4B (BioGRID) [PMID 37689310]; SEC16A (BioGRID) [PMID 37689310]; SEC23A (BioGRID) [PMID 33961781]; SECISBP2 (BioGRID) [PMID 37689310].
DCAF4 interacts with SECISBP2L (BioGRID) [PMID 37689310]; SERPINA1 (BioGRID) [PMID 30945288]; SERPIND1 (BioGRID) [PMID 30945288]; SETD1A (BioGRID) [PMID 30945288]; SETD1B (BioGRID) [PMID 30945288]; SETD2 (BioGRID) [PMID 30945288]; SIN3A (BioGRID) [PMID 30945288]; SIRT1 (BioGRID) [PMID 37689310]; SKP1 (BioGRID) [PMID 30945288]; SLC37A1 (BioGRID) [PMID 30945288]; SMAD3 (BioGRID) [PMID 30945288]; SNRPC (BioGRID) [PMID 37689310]; SOD1 (BioGRID) [PMID 32014991]; SOWAHA (BioGRID) [PMID 37689310]; SOX30 (IntAct/BioGRID) [PMID 21988832]; SPATS2 (BioGRID) [PMID 37689310]; SPATS2L (BioGRID) [PMID 37689310]; SPEN (BioGRID) [PMID 37689310]; SPINK1 (BioGRID) [PMID 30945288]; SPINK5 (BioGRID) [PMID 30945288]; SPINT1 (BioGRID) [PMID 30945288]; SPINT2 (BioGRID) [PMID 30945288]; SRRM1 (BioGRID) [PMID 37689310]; SRRM2 (BioGRID) [PMID 37689310]; SRSF10 (BioGRID) [PMID 37689310].
DCAF4 interacts with SRSF7 (BioGRID) [PMID 37689310]; SSR4 (BioGRID) [PMID 37689310]; SSRP1 (BioGRID) [PMID 37689310]; ST7 (BioGRID) [PMID 30945288, 32140073]; STAU1 (BioGRID) [PMID 37689310]; STAU2 (BioGRID) [PMID 37689310]; SUPT16H (BioGRID) [PMID 37689310]; SURF6 (BioGRID) [PMID 37689310]; SYNCRIP (BioGRID) [PMID 37689310]; SYVN1 (BioGRID) [PMID 30945288]; TAF15 (BioGRID) [PMID 37689310]; TBKBP1 (BioGRID) [PMID 37689310]; TCOF1 (BioGRID) [PMID 37689310]; TCP1 (BioGRID) [PMID 33961781]; TDRD3 (BioGRID) [PMID 37689310]; TECTA (BioGRID) [PMID 30945288]; TENM2 (BioGRID) [PMID 30945288]; TJP1 (BioGRID) [PMID 37689310]; TLE2 (BioGRID) [PMID 30945288]; TMC1 (BioGRID) [PMID 30945288]; TMPRSS2 (BioGRID) [PMID 30945288]; TNPO2 (BioGRID) [PMID 37689310]; TNRC6A (BioGRID) [PMID 37689310]; TNRC6B (BioGRID) [PMID 37689310]; TNRC6C (BioGRID) [PMID 37689310].
DCAF4 interacts with TOGARAM1 (BioGRID) [PMID 37689310]; TOP2A (BioGRID) [PMID 37689310]; TOP2B (BioGRID) [PMID 37689310]; TOP3B (BioGRID) [PMID 37689310]; TRIM26 (BioGRID) [PMID 37689310]; TRIM56 (BioGRID) [PMID 37689310]; TRIP4 (BioGRID) [PMID 37689310]; TRMT112 (BioGRID) [PMID 37689310]; TRO (BioGRID) [PMID 37689310]; TRPC4AP (BioGRID) [PMID 30945288]; TTC31 (BioGRID) [PMID 37689310]; TTC4 (BioGRID) [PMID 37689310]; TUBB8 (BioGRID) [PMID 33961781]; TUT4 (BioGRID) [PMID 37689310]; TUT7 (BioGRID) [PMID 37689310]; TXN (BioGRID) [PMID 37689310]; TXNDC9 (BioGRID) [PMID 37689310]; TXNL1 (BioGRID) [PMID 37689310]; UBASH3B (BioGRID) [PMID 30945288]; UBE2O (BioGRID) [PMID 37689310]; UBR5 (BioGRID) [PMID 37689310]; UBXN7 (BioGRID) [PMID 37689310]; UPF1 (BioGRID) [PMID 37689310]; USP12 (BioGRID) [PMID 30945288]; USP34 (BioGRID) [PMID 37689310].
DCAF4 interacts with USP36 (BioGRID) [PMID 37689310]; USP54 (BioGRID) [PMID 37689310]; USP7 (IntAct/BioGRID) [PMID 19615732]; VBP1 (BioGRID) [PMID 37689310]; VDAC1 (BioGRID) [PMID 30945288, 37689310]; VPS13C (BioGRID) [PMID 37689310]; WDR20 (BioGRID) [PMID 30945288]; WDR48 (BioGRID) [PMID 30945288]; WDR5B (BioGRID) [PMID 30945288]; WNT16 (BioGRID) [PMID 30945288]; WNT2 (BioGRID) [PMID 30945288]; WNT4 (BioGRID) [PMID 30945288]; WRNIP1 (BioGRID) [PMID 37689310]; YBX1 (BioGRID) [PMID 37689310]; YBX3 (BioGRID) [PMID 37689310]; YTHDC1 (BioGRID) [PMID 37689310]; YTHDC2 (BioGRID) [PMID 37689310]; YTHDF1 (BioGRID) [PMID 37689310]; YTHDF2 (BioGRID) [PMID 37689310]; YTHDF3 (BioGRID) [PMID 37689310]; ZC3H7B (BioGRID) [PMID 37689310]; ZCCHC3 (BioGRID) [PMID 37689310]; ZCCHC7 (BioGRID) [PMID 37689310]; ZDHHC8 (BioGRID) [PMID 30945288]; ZFP36L1 (BioGRID) [PMID 37689310].
DCAF4 interacts with ZNF280C (BioGRID) [PMID 37689310]; ZNF326 (BioGRID) [PMID 37689310]; ZNF621 (BioGRID) [PMID 37689310]; ZNF622 (BioGRID) [PMID 37689310]; ZNF644 (BioGRID) [PMID 37689310]; ZRANB1 (BioGRID) [PMID 35944360].
DCAF4 is in a complex with CUL4A (IntAct) [PMID 14681455, 19966799, 30945288]; CUL4B (IntAct) [PMID 14681455, 19966799, 30945288]; DDB1 (IntAct) [PMID 14681455, 19966799, 30945288]; RBX1 (IntAct) [PMID 14681455, 19966799, 30945288].